Phenotype: denticle row 1
Species: Drosophila melanogaster
Database: FlyBase phenotype annotations (phenotypic class, or the anatomical structure affected)
Description: Anterior-most row of denticles in the ventral denticle belt.
Identifier: FBbt:00005202
Parent terms: is a denticle row

Genes whose perturbation gives this phenotype (7):
- ci (cubitus interruptus): ci<183> PMID:7705626; ci<Ce-r2> PMID:7705626; ci<228> PMID:7705626; 3 more
- emc (extra macrochaetae): emc<ip15> PMID:7956831
- Notum (notum): Notum<I6> PMID:15834138
- tsh (teashirt): tsh<8> PMID:15936749
- ptc (patched): ptc<9> PMID:9093856
- mid (midline): mid<unspecified>
- hh (hedgehog): hh<AC> PMID:12586063
